Organism: Homo sapiens
Source: miEAA, miRWalk GO mature

microRNAs (60):
- hsa-let-7a-5p
- hsa-let-7b-5p
- hsa-let-7c-5p
- hsa-let-7e-5p
- hsa-miR-1-3p
- hsa-miR-100-5p
- hsa-miR-103a-3p
- hsa-miR-107
- hsa-miR-10a-5p
- hsa-miR-10b-5p
- hsa-miR-124-3p
- hsa-miR-125b-5p
- hsa-miR-1260b
- hsa-miR-128-3p
- hsa-miR-1301-3p
- hsa-miR-130a-3p
- hsa-miR-130b-3p
- hsa-miR-132-3p
- hsa-miR-135b-5p
- hsa-miR-137-3p
- hsa-miR-145-5p
- hsa-miR-146a-5p
- hsa-miR-155-5p
- hsa-miR-16-5p
- hsa-miR-17-5p
- hsa-miR-182-5p
- hsa-miR-186-5p
- hsa-miR-18a-5p
- hsa-miR-191-5p
- hsa-miR-193b-3p
- hsa-miR-199a-5p
- hsa-miR-19a-3p
- hsa-miR-19b-3p
- hsa-miR-200a-3p
- hsa-miR-20a-5p
- hsa-miR-21-5p
- hsa-miR-221-3p
- hsa-miR-223-3p
- hsa-miR-224-5p
- hsa-miR-25-3p
- hsa-miR-26a-5p
- hsa-miR-26b-5p
- hsa-miR-27a-3p
- hsa-miR-301a-3p
- hsa-miR-30b-5p
- hsa-miR-320a-3p
- hsa-miR-324-3p
- hsa-miR-335-5p
- hsa-miR-34a-5p
- hsa-miR-423-5p
- hsa-miR-454-3p
- hsa-miR-483-3p
- hsa-miR-484
- hsa-miR-615-3p
- hsa-miR-7-5p
- hsa-miR-769-5p
- hsa-miR-92a-3p
- hsa-miR-93-5p
- hsa-miR-935
- hsa-miR-98-5p

microRNA set: GO0000987 core promoter proximal region sequence specific dna binding
